Set: spindle midzone (GO:0051233)
Species: Caenorhabditis elegans
Database: WormEnrichr library GO Cellular Component AutoRIF Predicted zscore
Set type: genes predicted for the term from their co-expression with genes already linked to it

Genes (200):
uba-2, maph-1.2, npp-10, ergo-1, pbrm-1, top-2, bltp-2, hcp-6, swsn-7, lat-1, nemp-1, ccr-4, citk-1, mep-1, klp-18, klp-19, trr-1, ced-9, wdr-5.3, nefr-1, unc-71, taf-2, glel-1, dsh-2, morc-1,
emb-5, rga-4, tam-1, him-17, ubr-5, lin-54, pold-1, hrpu-1, lem-4, atm-1, rif-1.1, ztf-20, lin-35, mes-4, pole-1, mcm-4, hira-1, apc-17, hcp-4, let-711, nos-1, npp-5, hcp-2, cdc-5L, pcmd-1,
capg-1, ama-1, knl-1, unc-40, sftb-1, trcs-2, hcf-1, sinh-1, hcp-1, ccep-97, hat-1, W04A8.6, him-1, tba-1, pqn-59, dpy-28, orc-4, spdl-1, lin-36, sup-17, aspm-1, set-21, tlk-1, zen-4, smc-4,
scc-3, pola-1, hrde-1, par-3, athp-1, ani-1, mat-1, sur-2, ctf-4, mcm-2, rga-3, zyg-9, scc-1, smc-6, cye-1, attf-3, lex-1, F12F6.1, gei-6, Y48G1C.8, imb-2, glp-1, ifet-1, zyg-12, arid-1,
cdl-1, nasp-2, set-9, npp-8, Y53F4B.9, npp-14, npp-7, prp-8, rcor-1, apc-1, C08F8.3, ced-3, cdk-2, hsr-9, pig-1, rha-1, phf-10, T19B4.5, srgp-1, plk-1, egg-5, dnsn-1, dna-2, brf-1, smgl-2,
D1044.6, mip-2, sas-1, Y57A10A.31, smc-3, puf-10, npp-21, spt-16, C50F2.2, F33E11.3, swsn-2.2, pri-1, swsn-4, spd-5, gon-4, icp-1, isw-1, snrp-200, mcm-3, lin-5, C50B6.3, citk-2, efl-1, set-2, Y77E11A.7,
let-99, spt-5, dscc-1, tim-1, skp-1, npp-6, F59E12.1, rod-1, B0511.12, C32D5.10, hrpf-2, apr-1, cyk-4, T07F8.4, gpr-2, sin-3, mcm-10, T19H12.2, let-418, rbm-26, T07C4.3, gsox-1, npp-3, mre-11, rnr-1,
cdk-1, swsn-1, egg-6, mut-7, snpc-4, nmy-2, sep-1, attf-2, wee-1.3, mel-28, F31F6.3, orc-1, mcm-7, ulp-2, rsa-2, Y119C1A.1, sumv-1, kle-2, mcd-1, lin-65, ect-2, xpo-1, C49F5.6, lin-13, ppm-1.D
